GO term: endothelin B receptor binding
Species: Rattus norvegicus
Database: Gene Ontology annotations
Description: Binding to an endothelin B receptor.
Identifier: GO:0031708
Parent terms: is a bombesin receptor binding
Aspect: molecular function
Evidence codes: IBA biological aspect of ancestor; IEA electronic annotation; IMP mutant phenotype; ISO sequence orthology

Genes annotated directly (3):
- Edn1 (endothelin 1): enables, IMP PMID:15655307; IBA; IEA; ISO
- Edn3 (endothelin 3): enables, IBA; ISO
- Edn2 (endothelin 2): enables, IBA; ISO
